Schwann_cell
Homo sapiens, Enrichr library Jensen TISSUES

Set type: genes or proteins expressed in a tissue or cell type
Resource: http://tissues.jensenlab.org/

Genes (75):
- ADGRG6 (adhesion G protein-coupled receptor G6)
- AGRN (agrin)
- ANK3 (ankyrin 3)
- ATF3 (activating transcription factor 3)
- BDNF (brain derived neurotrophic factor)
- CADM3 (cell adhesion molecule 3)
- CADM4 (cell adhesion molecule 4)
- CCDC6 (coiled-coil domain containing 6)
- CD44 (CD44 molecule (IN blood group))
- CDH2 (cadherin 2)
- CHL1 (cell adhesion molecule L1 like)
- CMBL (carboxymethylenebutenolidase homolog)
- CNP (2',3'-cyclic nucleotide 3' phosphodiesterase)
- CNTF (ciliary neurotrophic factor)
- CNTNAP1 (contactin associated protein 1)
- DAG1 (dystroglycan 1)
- DHH (desert hedgehog signaling molecule)
- DRP2 (dystrophin related protein 2)
- EDA (ectodysplasin A)
- EGFR (epidermal growth factor receptor)
- EGR2 (early growth response 2)
- ENO2 (enolase 2)
- EPB41L2 (erythrocyte membrane protein band 4.1 like 2)
- ERBB2 (erb-b2 receptor tyrosine kinase 2)
- ERBB3 (erb-b2 receptor tyrosine kinase 3)
- ERBB4 (erb-b2 receptor tyrosine kinase 4)
- FGF2 (fibroblast growth factor 2)
- GALC (galactosylceramidase)
- GAP43 (growth associated protein 43)
- GDAP1 (ganglioside induced differentiation associated protein 1)
- GDNF (glial cell derived neurotrophic factor)
- GFAP (glial fibrillary acidic protein)
- GJB1 (gap junction protein beta 1)
- GLDN (gliomedin)
- IGF1 (insulin like growth factor 1)
- JUN (Jun proto-oncogene, AP-1 transcription factor subunit)
- KCNA1 (potassium voltage-gated channel subfamily A member 1)
- KCNA2 (potassium voltage-gated channel subfamily A member 2)
- LAMA2 (laminin subunit alpha 2)
- MAG (myelin associated glycoprotein)
- MAL (mal, T cell differentiation protein (MAL blood group))
- MBP (myelin basic protein)
- MPZ (myelin protein zero)
- MTMR2 (myotubularin related protein 2)
- NCAM1 (neural cell adhesion molecule 1)
- NDRG1 (N-myc downstream regulated 1)
- NES (nestin)
- NF1 (neurofibromin 1)
- NF2 (NF2, moesin-ezrin-radixin like (MERLIN) tumor suppressor)
- NFASC (neurofascin)
- NGF (nerve growth factor)
- NGFR (nerve growth factor receptor)
- NINJ1 (ninjurin 1)
- NRCAM (neuronal cell adhesion molecule)
- NRG1 (neuregulin 1)
- NTF3 (neurotrophin 3)
- NTF4 (neurotrophin 4)
- NTRK1 (neurotrophic receptor tyrosine kinase 1)
- NTRK2 (neurotrophic receptor tyrosine kinase 2)
- NTRK3 (neurotrophic receptor tyrosine kinase 3)
- PMP22 (peripheral myelin protein 22)
- POU3F1 (POU class 3 homeobox 1)
- PRX (periaxin)
- S100A1 (S100 calcium binding protein A1)
- S100B (S100 calcium binding protein B)
- SBF2 (SET binding factor 2)
- SDC3 (syndecan 3)
- SH3TC2 (SH3 domain and tetratricopeptide repeats 2)
- SOX10 (SRY-box transcription factor 10)
- SOX2 (SRY-box transcription factor 2)
- SPTBN4 (spectrin beta, non-erythrocytic 4)
- TAC1 (tachykinin precursor 1)
- TSPAN4 (tetraspanin 4)
- UTRN (utrophin)
- XK (X-linked Kx blood group antigen, Kell and VPS13A binding protein)
